Organism: Homo sapiens
Source: Rat Genome Database Pathway Ontology annotations
Evidence codes: EXP inferred from experiment

Genes annotated directly: EXP from SMPDB (7):
- AOX1 (aldehyde oxidase 1)
- CYP2C19 (cytochrome P450 family 2 subfamily C member 19)
- CYP2D6 (cytochrome P450 family 2 subfamily D member 6 (gene/pseudogene))
- CYP3A7 (cytochrome P450 family 3 subfamily A member 7)
- MAOA (monoamine oxidase A)
- MAOB (monoamine oxidase B)
- SLC6A4 (solute carrier family 6 member 4)

Pathway: citalopram pharmacokinetics pathway
The pathway of processing - absorption, distribution, metabolism or elimination - of citalopram. Genetic variations can result in changes in the availability of the drug.
Identifier: PW:0002117
Parent terms: is a citalopram drug pathway
